Gene list: Adrenal Insufficiency
Species: Homo sapiens
Database: Enrichr library GeDiPNet 2023
Set type: genes associated with a disease
Resource: http://gedipnet.bicnirrh.res.in/

Genes (9):
- BRAF (B-Raf proto-oncogene, serine/threonine kinase)
- CTNNB1 (catenin beta 1)
- GLI3 (GLI family zinc finger 3)
- IARS2 (isoleucyl-tRNA synthetase 2, mitochondrial)
- NFKB2 (nuclear factor kappa B subunit 2)
- PCSK1 (proprotein convertase subtilisin/kexin type 1)
- POMC (proopiomelanocortin)
- RALGAPB (Ral GTPase activating protein non-catalytic subunit beta)
- RBM28 (RNA binding motif protein 28)
